Cell type: Dendritic cells, Thymus
Species: Homo sapiens
Database: singleCellBase
Subtypes: Dendritric cells (DC) 1; Dendritric cells (DC) 2; Activated dendritic cells (DC) 1; Activated dendritic cells (DC) 2; Activated dendritic cells (DC) 3
Papers: A cell atlas of Human thymic development defines T cell repertoire formation | Single-Cell RNA Sequencing Resolves Spatiotemporal Development of Pre-thymic Lymphoid Progenitors and Thymus Organogenesis in Human Embryos
Tissue: Thymus

Markers, PMID 32079746 (20):
BATF3, C1orf162, C1orf54, CADM1, CLEC9A, CPNE3, CPVL, CST3, DNASE1L3, HLA-DPA1, HLA-DPB1, HLA-DQB1, IRF8, LGALS2, LMNA, LYZ, RGCC, S100A10, S100B, SNX3

Markers, PMID 32079746 (20):
- ALDH2 (aldehyde dehydrogenase 2 family member)
- ANXA1 (annexin A1)
- AOAH (acyloxyacyl hydrolase)
- CD1C (CD1c molecule)
- CLEC10A (C-type lectin domain containing 10A)
- CTSH (cathepsin H)
- GSN (gelsolin)
- HLA-DPA1 (major histocompatibility complex, class II, DP alpha 1)
- HLA-DPB1 (major histocompatibility complex, class II, DP beta 1)
- HLA-DQA1 (major histocompatibility complex, class II, DQ alpha 1)
- HLA-DQB1 (major histocompatibility complex, class II, DQ beta 1)
- HLA-DRA (major histocompatibility complex, class II, DR alpha)
- IFITM3 (interferon induced transmembrane protein 3)
- JAML (junction adhesion molecule like)
- LGALS2 (galectin 2)
- MNDA (myeloid cell nuclear differentiation antigen)
- RNASE6 (ribonuclease A family member 6)
- S100A4 (S100 calcium binding protein A4)
- SAMHD1 (SAM and HD domain containing deoxynucleoside triphosphate triphosphohydrolase 1)
- TYROBP (transmembrane immune signaling adaptor TYROBP)

Markers, PMID 31604687 (2):
BATF3, CLEC9A

Markers, PMID 32079746 (20):
BASP1 BCL2A1 C1orf54 COXFA4L3 CXCL9 CYB5A FSCN1 GPR137B HLA-DRA ID2 IDO1 IL12B KIF2A MARCKSL1 MIR155HG NFKBIA NIBAN1 RPS27L TSPAN13 TXN

Markers, PMID 32079746 (20):
- CAPG (capping actin protein, gelsolin like)
- CCL17 (C-C motif chemokine ligand 17)
- CD70 (CD70 molecule)
- CFP (complement factor properdin)
- CRIP1 (cysteine rich protein 1)
- EBI3 (Epstein-Barr virus induced 3)
- FSCN1 (fascin actin-bundling protein 1)
- G0S2 (G0/G1 switch 2)
- GPX4 (glutathione peroxidase 4)
- HOPX (HOP homeobox)
- IER3 (immediate early response 3)
- NEK6 (NIMA related kinase 6)
- RAB13 (RAB13, member RAS oncogene family)
- RASSF4 (Ras association domain family member 4)
- S100A6 (S100 calcium binding protein A6)
- TMEM176A (transmembrane protein 176A)
- TMEM176B (transmembrane protein 176B)
- TNFRSF11B (TNF receptor superfamily member 11b)
- TVP23A (trans-golgi network vesicle protein 23 homolog A)
- TYROBP (transmembrane immune signaling adaptor TYROBP)

Markers, PMID 32079746 (20):
SNHG32, LGALS2, CARINH, IDO1, CCL19, UVRAG, TFPI2, SERPINB1, CLLU1-AS1, BATF3, MT2A, TNFAIP2, PPA1, MIS18BP1, ERICH1, DAPP1, GRSF1, TRAF1, NUB1, PLEK
